# LHY (AT1G01060)

Organism: Arabidopsis thaliana
Source: AGRIS AtRegNet

Confirmed direct targets, repressed (1):
ELF4

Confirmed direct targets, repressed, PMID 11486091 (1):
TOC1
